Gene set: Maprotiline
Species: Homo sapiens
Database: Harmonizome dataset HMDB Metabolites of Enzymes
Link: http://www.hmdb.ca/metabolites/HMDB15069
Set type: metabolite
Association: protein-metabolite associations by manual literature curation
Measurement: association by literature curation

Genes (11):
- ABCB1 (ATP binding cassette subfamily B member 1)
- ADRA1A (adrenoceptor alpha 1A)
- CHRM1 (cholinergic receptor muscarinic 1)
- CHRM2 (cholinergic receptor muscarinic 2)
- CHRM3 (cholinergic receptor muscarinic 3)
- CHRM4 (cholinergic receptor muscarinic 4)
- CHRM5 (cholinergic receptor muscarinic 5)
- CYP1A2 (cytochrome P450 family 1 subfamily A member 2)
- CYP2D6 (cytochrome P450 family 2 subfamily D member 6 (gene/pseudogene))
- HRH1 (histamine receptor H1)
- SLC6A2 (solute carrier family 6 member 2)
